Phenotype: chemical compound accumulation: decreased (intracellular pyruvate)
Species: Nakaseomyces glabratus CBS 138
Database: Candida Genome Database phenotype annotations
Parent terms: is a chemical compound accumulation: decreased

Genes whose perturbation gives this phenotype (1):
- KGD1 (alpha-ketoglutarate dehydrogenase KGD1): null, haploid, classical genetics, kgd1:: kan, reduced by 49.9% PMID:20222442
